cytoplasmic vesicle membrane
Xenopus tropicalis, Gene Ontology annotations

The lipid bilayer surrounding a cytoplasmic vesicle.

Identifier: GO:0030659
Parent terms: is a vesicle membrane; part of cytoplasmic vesicle
Child terms with annotated genes: endosome membrane (286); transport vesicle membrane (134); Golgi-associated vesicle membrane (34); coated vesicle membrane (79); endocytic vesicle membrane (33); secretory granule membrane (25); pigment granule membrane (14)
Aspect: cellular component
Further genes annotated only to more specific terms: 441
Evidence codes: IBA biological aspect of ancestor; IEA electronic annotation; ISS sequence or structural similarity

Genes annotated directly (6):
- spire2 (spire-type actin nucleation factor 2): located in, IEA | is active in, IBA
- LOC100485551 (protein spire homolog 1): located in, IEA | is active in, IBA
- spire1 (spire-type actin nucleation factor 1): located in, IEA | is active in, IBA
- trarg1 (trafficking regulator of GLUT4 (SLC2A4) 1): located in, ISS | is active in, IBA
- mtrr (5-methyltetrahydrofolate-homocysteine methyltransferase reductase): is active in, IBA
- vopp1 (VOPP1, WBP1/VOPP1 family member): located in, IEA; ISS

Genes annotated directly: located in, IEA (90):
abca12, ap1g1, ap1g2, ap1s1, ap1s2, ap1s3, ap3d1, ap3m2, ap3s1, ap3s2, appl2, aqp2, aqp5, arhgap21, arhgap23, atp6ap1, atp6ap1.2, atp6ap1l, atp8a1, bace1, cadps, cadps2, camkv, camkvl, clta,
cltb, cltc, cltcl1, dysf, dysfl, flrt1, fzd6, gabarap, gabarapl1, gabra2, gper1, gpr18, hip1, hip1r, kcnq1, kifc2, LOC100492908, LOC116407817, marchf1, marchf3, marchf8, myof, ncstn, nde1, nsg1,
nsg2, pacsin1, pacsin2, pkd2, rab10, rab11a, rab11b, rab11b.2, rab13, rab14, rab20, rab39b, rab8a, rab8b, rap2a, rap2b, rap2c, rhbg, scnn1b, slc32a1, smagp, snx17, snx18, snx22, snx24,
snx33, snx9, sorcs2, syt11, syt4, tbc1d24, tbc1d24.2, tnk2, tyrp1, vamp4, whamm, ykt6, zdhhc13, zdhhc17, zpld1

Genes annotated directly: located in, ISS; IEA (5):
c2cd5 entpd7 lamp5 mreg trim72
